Organism: Homo sapiens
Source: Enrichr library lncHUB lncRNA Co-Expression
Set type: genes whose expression correlates most with the named gene across public RNA-seq samples
Resource: https://amp.pharm.mssm.edu/lnchub/

Genes (100):
ACSBG2, ACTL7A, ACTL7B, ACTL9, ADAM30, BOD1L2, BPIFA3, C10orf53, C10orf62, C16orf78, C20orf173, CATSPER4, CBLL2, CCT8L2, CIMIP4, CST8, CYLC2, DAOA, DEFB116, DEFB118, DKKL1, DUSP21, EXD1, FAM221B, FAM47B,
GARIN3, GK2, GLT6D1, GOLGA6B, GOLGA6C, GOLGA6D, GOLGA8F, GOLGA8G, GOT1L1, GSTT4, HMGB4, IQCF3, IRGC, KIF2B, LYPD4, MGAT4D, NFILZ, OR10G3, OR10K1, OR10W1, OR1A1, OR1A2, OR1K1, OR1N2, OR2B3,
OR2F2, OR2M7, OR2T27, OR2T3, OR2T34, OR2T7, OR2Z1, OR4C5, OR4D11, OR4D5, OR4D9, OR4K2, OR51V1, OR52B2, OR5BS1, OR5C1, OR5W2, OR6Q1, OR6S1, OR6Y1, OR8K1, OR9Q1, P3R3URF, PPP3R2, PRAMEF18,
PRM1, PRM2, PROP1, PRR30, SLC19A4P, SLC35G3, SLC35G4, SLC35G5, SLC36A3, SPATA3, SPMAP1, SSMEM1, SUN5, TAAR5, TEX38, TEX44, TEX51, TEX54, TMEM225, TMPRSS12, TRIM75, TSSK1B, ZCCHC13, ZIM3, ZNRF4

Set: LINC02372
